# Glutamatergic Neuron CL0000679

Organism: Homo sapiens
Source: Enrichr library Azimuth Cell Types 2021
Set type: marker genes of a cell type
Resource: https://azimuth.hubmapconsortium.org/

Genes (10):
- CELF2 (CUGBP Elav-like family member 2)
- CHN1 (chimerin 1)
- KALRN (kalirin RhoGEF kinase)
- KHDRBS3 (KH RNA binding domain containing, signal transduction associated 3)
- LDB2 (LIM domain binding 2)
- NELL2 (neural EGFL like 2)
- PHACTR1 (phosphatase and actin regulator 1)
- RALYL (RALY RNA binding protein like)
- SATB2 (SATB homeobox 2)
- SV2B (synaptic vesicle glycoprotein 2B)
